Organism: Xenopus laevis
Source: Gene Ontology annotations
Aspect: biological process
Evidence codes: IEA electronic annotation

Genes annotated directly (3):
- mmadhc.L: acts upstream of or within, IEA
- mmab.L: acts upstream of or within, IEA
- mmadhc.S: acts upstream of or within, IEA

GO term: cobalamin metabolic process
The chemical reactions and pathways involving cobalamin (vitamin B12), a water-soluble vitamin characterized by possession of a corrin nucleus containing a cobalt atom.
Identifier: GO:0009235
Synonyms: cobalamin metabolism; vitamin B12 metabolic process; vitamin B12 metabolism
Parent terms: is a tetrapyrrole metabolic process
